Regulator: SMAD1 (SMAD family member 1)
Species: Homo sapiens
Database: RegNetwork

Targets (144):
- LBP (lipopolysaccharide binding protein)
- MEN1 (menin 1)
- BTBD2 (BTB domain containing 2)
- BMPR1A (bone morphogenetic protein receptor type 1A)
- ID1 (inhibitor of DNA binding 1)
- PSMD11 (proteasome 26S subunit, non-ATPase 11)
- GDF15 (growth differentiation factor 15)
- RASD2 (RASD family member 2)
- NEDD9 (neural precursor cell expressed, developmentally down-regulated 9)
- ZNF423 (zinc finger protein 423)
- RAB34 (RAB34, member RAS oncogene family)
- SMAD5 (SMAD family member 5)
- HOXA13 (homeobox A13)
- COL1A1 (collagen type I alpha 1 chain)
- TTF1 (transcription termination factor 1)
- ZBTB44 (zinc finger and BTB domain containing 44)
- ZNF521 (zinc finger protein 521)
- FBXL12 (F-box and leucine rich repeat protein 12)
- SMURF1 (SMAD specific E3 ubiquitin protein ligase 1)
- CDKN2B (cyclin dependent kinase inhibitor 2B)
- APOB (apolipoprotein B)
- BAMBI (BMP and activin membrane bound inhibitor)
- ING2 (inhibitor of growth family member 2)
- IGFBP3 (insulin like growth factor binding protein 3)
- STARD13 (StAR related lipid transfer domain containing 13)
- COL4A1 (collagen type IV alpha 1 chain)
- SQSTM1 (sequestosome 1)
- RPS27A (ribosomal protein S27a)
- NKX2-5 (NK2 homeobox 5)
- RHOG (ras homolog family member G)
- ZEB2 (zinc finger E-box binding homeobox 2)
- ID3 (inhibitor of DNA binding 3)
- ANKRD27 (ankyrin repeat domain 27)
- EHHADH (enoyl-CoA hydratase and 3-hydroxyacyl CoA dehydrogenase)
- SMARCE1 (SWI/SNF related BAF chromatin remodeling complex subunit E1)
- HIPK2 (homeodomain interacting protein kinase 2)
- ZNF8 (zinc finger protein 8)
- SMURF2 (SMAD specific E3 ubiquitin protein ligase 2)
- RNF111 (ring finger protein 111)
- SNRNP70 (small nuclear ribonucleoprotein U1 subunit 70)
- ZDHHC3 (zDHHC palmitoyltransferase 3)
- KMT2D (lysine methyltransferase 2D)
- LEF1 (lymphoid enhancer binding factor 1)
- AR (androgen receptor)
- PDGFC (platelet derived growth factor C)
- PUM1 (pumilio RNA binding family member 1)
- MED6 (mediator complex subunit 6)
- SMAD7 (SMAD family member 7)
- RAB38 (RAB38, member RAS oncogene family)
- ANKRD1 (ankyrin repeat domain 1)
- GNRHR (gonadotropin releasing hormone receptor)
- GDF6 (growth differentiation factor 6)
- TRIP6 (thyroid hormone receptor interactor 6)
- STUB1 (STIP1 homology and U-box containing protein 1)
- GSC (goosecoid homeobox)
- UBXN1 (UBX domain protein 1)
- SOX5 (SRY-box transcription factor 5)
- IBSP (integrin binding sialoprotein)
- SKIL (SKI like proto-oncogene)
- PSMB4 (proteasome 20S subunit beta 4)
- UBE2Z (ubiquitin conjugating enzyme E2 Z)
- TIMP1 (TIMP metallopeptidase inhibitor 1)
- KAT2B (lysine acetyltransferase 2B)
- RAP2A (RAP2A, member of RAS oncogene family)
- INPP4A (inositol polyphosphate-4-phosphatase type I A)
- ZNF76 (zinc finger protein 76)
- CHMP3 (charged multivesicular body protein 3)
- HOXC8 (homeobox C8)
- ARL4D (ARF like GTPase 4D)
- PREB (prolactin regulatory element binding)
- UBA52 (ubiquitin A-52 residue ribosomal protein fusion product 1)
- RFX1 (regulatory factor X1)
- SNIP1 (Smad nuclear interacting protein 1)
- TNNT1 (troponin T1, slow skeletal type)
- NEUROG1 (neurogenin 1)
- COL3A1 (collagen type III alpha 1 chain)
- TNFRSF11B (TNF receptor superfamily member 11b)
- RAC2 (Rac family small GTPase 2)
- RAB6B (RAB6B, member RAS oncogene family)
- CDKN1A (cyclin dependent kinase inhibitor 1A)
- ZEB1 (zinc finger E-box binding homeobox 1)
- ID2 (inhibitor of DNA binding 2)
- EP300 (EP300 lysine acetyltransferase)
- TOB1 (transducer of ERBB2, 1)
- VEPH1 (ventricular zone expressed PH domain containing 1)
- MAPK1 (mitogen-activated protein kinase 1)
- TGFBI (transforming growth factor beta induced)
- SMAD3 (SMAD family member 3)
- SERPINE1 (serpin family E member 1)
- EDN1 (endothelin 1)
- PSMD1 (proteasome 26S subunit, non-ATPase 1)
- AP2A2 (adaptor related protein complex 2 subunit alpha 2)
- SF3B1 (splicing factor 3b subunit 1)
- RHEBL1 (RHEB like 1)
- ELP3 (elongator acetyltransferase complex subunit 3)
- ZNF510 (zinc finger protein 510)
- TTF2 (transcription termination factor 2)
- XPO1 (exportin 1)
- PIGQ (phosphatidylinositol glycan anchor biosynthesis class Q)
- BTG2 (BTG anti-proliferation factor 2)
- SMAD1 (SMAD family member 1)
- PLEKHB1 (pleckstrin homology domain containing B1)
- SMAD6 (SMAD family member 6)
- AHR (aryl hydrocarbon receptor)
- FOXG1 (forkhead box G1)
- MAPK3 (mitogen-activated protein kinase 3)
- EWSR1 (EWS RNA binding protein 1)
- RAB2B (RAB2B, member RAS oncogene family)
- ERBIN (erbb2 interacting protein)
- AKR1B1 (aldo-keto reductase family 1 member B)
- CXCL2 (C-X-C motif chemokine ligand 2)
- FBXO30 (F-box protein 30)
- EIF2AK4 (eukaryotic translation initiation factor 2 alpha kinase 4)
- FHL5 (four and a half LIM domains 5)
- PIAS1 (protein inhibitor of activated STAT 1)
- USP45 (ubiquitin specific peptidase 45)
- ID4 (inhibitor of DNA binding 4)
- XPC (XPC complex subunit, DNA damage recognition and repair factor)
- NOTCH2 (notch receptor 2)
- SMAD4 (SMAD family member 4)
- ACVR1 (activin A receptor type 1)
- HBP1 (HMG-box transcription factor 1)
- RAN (RAN, member RAS oncogene family)
- PIAS4 (protein inhibitor of activated STAT 4)
- MBD1 (methyl-CpG binding domain protein 1)
- HOXD13 (homeobox D13)
- PAK1 (p21 (RAC1) activated kinase 1)
- BMPR1B (bone morphogenetic protein receptor type 1B)
- ARHGEF6 (Rac/Cdc42 guanine nucleotide exchange factor 6)
- GMEB1 (glucocorticoid modulatory element binding protein 1)
- CILK1 (ciliogenesis associated kinase 1)
- BTF3P11 (basic transcription factor 3 pseudogene 11)
- SPP1 (secreted phosphoprotein 1)
- TGFBR1 (transforming growth factor beta receptor 1)
- LEMD3 (LEM domain containing 3)
- GLI3 (GLI family zinc finger 3)
- RAB30 (RAB30, member RAS oncogene family)
- ZSCAN4 (zinc finger and SCAN domain containing 4)
- NAT9 (N-acetyltransferase 9)
- SUV39H1 (SUV39H1 histone lysine methyltransferase)
- RASL12 (RAS like family 12)
- RAB3B (RAB3B, member RAS oncogene family)
- ECSIT (ECSIT signaling integrator)
- FLNA (filamin A)
